Organism: Aspergillus nidulans FGSC A4
Source: Gene Ontology annotations
Aspect: cellular component
Evidence codes: IEA electronic annotation

Genes annotated directly (2):
- ANIA_02050 (clathrin light chain CLC1): part of, IEA
- ANIA_04463 (clathrin heavy chain): part of, IEA

Further genes annotated to more specific terms (5):
- ANIA_07682 (AP-1 complex subunit sigma)
- ANIA_05950 (putative AP-2 adaptor complex subunit beta)
- ANIA_08795 (AP-1 complex subunit mu)
- ANIA_03029 (putative AP-1 adaptor complex subunit beta)
- ANIA_04207 (AP-1 complex subunit gamma)

GO term: clathrin coat of trans-Golgi network vesicle
A clathrin coat found on a vesicle of the trans-Golgi network.
Identifier: GO:0030130
Synonyms: clathrin coat of TGN vesicle
Parent terms: is a clathrin vesicle coat; part of Golgi apparatus; part of trans-Golgi network transport vesicle membrane
Child terms with annotated genes: AP-1 adaptor complex (5)
